Kearns-Sayre syndrome
Homo sapiens, Enrichr library DisGeNET

Set type: genes associated with a disease
Resource: https://www.disgenet.org

Genes (12):
- IL1B (interleukin 1 beta)
- MAG (myelin associated glycoprotein)
- POLG (DNA polymerase gamma, catalytic subunit)
- LOX (lysyl oxidase)
- SLC25A4 (solute carrier family 25 member 4)
- MT-TL1 (mitochondrially encoded tRNA leucine 1 (UUA/G))
- TWNK (twinkle mtDNA helicase)
- RRM2B (ribonucleotide reductase regulatory TP53 inducible subunit M2B)
- PRPF6 (pre-mRNA processing factor 6)
- TFAM (transcription factor A, mitochondrial)
- MT-ATP8 (mitochondrially encoded ATP synthase 8)
- IL1A (interleukin 1 alpha)
